Gene list: PMC8038160 F2
Species: Homo sapiens
Database: Enrichr library PFOCR Pathways 2023
Study: PMC8038160
Set type: genes read from a pathway figure of a published paper
Resource: https://pfocr.wikipathways.org/

Genes (18):
- NLRP3 (NLR family pyrin domain containing 3)
- TRADD (TNFRSF1A associated via death domain)
- JAK2 (Janus kinase 2)
- MMP2 (matrix metallopeptidase 2)
- TNF (tumor necrosis factor)
- IL21 (interleukin 21)
- TRAF5 (TNF receptor associated factor 5)
- FOS (Fos proto-oncogene, AP-1 transcription factor subunit)
- TLR4 (toll like receptor 4)
- TRAF6 (TNF receptor associated factor 6)
- IL6R (interleukin 6 receptor)
- SRC (SRC proto-oncogene, non-receptor tyrosine kinase)
- VIT (vitrin)
- MMP9 (matrix metallopeptidase 9)
- STAT3 (signal transducer and activator of transcription 3)
- MKKS (MKKS centrosomal shuttling protein)
- TRAF2 (TNF receptor associated factor 2)
- JUN (Jun proto-oncogene, AP-1 transcription factor subunit)
